Relations of Homo sapiens SAMD8 in curated interaction databases, through Pathway Commons

SAMD8 interacts with MFNG (BioGRID) [PMID 33961781]; RIGI (BioGRID) [PMID 32513696]; SHISAL1 (BioGRID) [PMID 33961781]; TCTN3 (IntAct/BioGRID) [PMID 26638075]; TGFBR1 (BIND/HPRD) [PMID 15761153].